Organism: Homo sapiens
Source: Harmonizome dataset Pathway Commons Protein-Protein Interactions
Set type: interacting protein
Association: protein-protein associations from low-throughput or high-throughput protein-protein interaction data
Measurement: association by data aggregation

Genes (62):
- ADCY10 (adenylate cyclase 10)
- ADRB2 (adrenoceptor beta 2)
- ALDH18A1 (aldehyde dehydrogenase 18 family member A1)
- APP (amyloid beta precursor protein)
- BEGAIN (brain enriched guanylate kinase associated)
- CNGA3 (cyclic nucleotide gated channel subunit alpha 3)
- CNGB3 (cyclic nucleotide gated channel subunit beta 3)
- CYC1 (cytochrome c1)
- GNAI1 (G protein subunit alpha i1)
- GNAI2 (G protein subunit alpha i2)
- GNAI3 (G protein subunit alpha i3)
- GNAL (G protein subunit alpha L)
- GNAS (GNAS complex locus)
- GNAT1 (G protein subunit alpha transducin 1)
- GNAT3 (G protein subunit alpha transducin 3)
- GNB1 (G protein subunit beta 1)
- GNB2 (G protein subunit beta 2)
- GNB4 (G protein subunit beta 4)
- GNB5 (G protein subunit beta 5)
- HAUS1 (HAUS augmin like complex subunit 1)
- HAUS2 (HAUS augmin like complex subunit 2)
- HAUS3 (HAUS augmin like complex subunit 3)
- HAUS4 (HAUS augmin like complex subunit 4)
- HAUS5 (HAUS augmin like complex subunit 5)
- HAUS6 (HAUS augmin like complex subunit 6)
- HAUS7 (HAUS augmin like complex subunit 7)
- HAUS8 (HAUS augmin like complex subunit 8)
- ITPR1 (inositol 1,4,5-trisphosphate receptor type 1)
- ITPR2 (inositol 1,4,5-trisphosphate receptor type 2)
- ITPR3 (inositol 1,4,5-trisphosphate receptor type 3)
- KCNJ3 (potassium inwardly rectifying channel subfamily J member 3)
- KCNJ5 (potassium inwardly rectifying channel subfamily J member 5)
- KCNJ6 (potassium inwardly rectifying channel subfamily J member 6)
- KCNJ9 (potassium inwardly rectifying channel subfamily J member 9)
- OPN1LW (opsin 1, long wave sensitive)
- OPN1MW (opsin 1, medium wave sensitive)
- OPN1SW (opsin 1, short wave sensitive)
- OPN3 (opsin 3)
- OPN5 (opsin 5)
- PCM1 (pericentriolar material 1)
- PPAT (phosphoribosyl pyrophosphate amidotransferase)
- RGR (retinal G protein coupled receptor)
- RGS9 (regulator of G protein signaling 9)
- RGS9BP (regulator of G protein signaling 9 binding protein)
- RHO (rhodopsin)
- RRH (retinal pigment epithelium-derived rhodopsin homolog)
- SNAP23 (synaptosome associated protein 23)
- SNAP25 (synaptosome associated protein 25)
- SNAP29 (synaptosome associated protein 29)
- SSBP1 (single stranded DNA binding protein 1)
- STX11 (syntaxin 11)
- STX19 (syntaxin 19)
- STX1A (syntaxin 1A)
- STX1B (syntaxin 1B)
- SUMO1 (small ubiquitin like modifier 1)
- TUBG1 (tubulin gamma 1)
- UBC (ubiquitin C)
- VAMP1 (vesicle associated membrane protein 1)
- VAMP2 (vesicle associated membrane protein 2)
- VAMP3 (vesicle associated membrane protein 3)
- VAMP8 (vesicle associated membrane protein 8)
- VTI1A (vesicle transport through interaction with t-SNAREs 1A)

Gene set: GNAT2
guanine nucleotide binding protein (G protein), alpha transducing activity polypeptide 2. Transducin is a 3-subunit guanine nucleotide-binding protein (G protein) which stimulates the coupling of rhodopsin and cGMP-phoshodiesterase during visual impulses. The transducin alpha subunits in rods and cones are encoded by separate genes. This gene encodes the alpha subunit in cones. [provided by RefSeq, Jul 2008] (NCBI Entrez Gene Database, 2780)
Link: http://www.ncbi.nlm.nih.gov/gene/2780
